Gene set: Neuropeptide Receptor Binding (GO:0071855)
Species: Homo sapiens
Database: Enrichr library GO Molecular Function 2026
Set type: genes annotated to a Gene Ontology molecular function
Resource: http://www.geneontology.org/

Genes (17):
ASIP, GAL, NTS, PYY, SHANK1, QRFP, PRLH, NPPA, NMU, UCN2, APLN, KISS1, PPY, NPY, GHRH, UCN3, APELA
